PMC4526101 F2
Homo sapiens, Enrichr library PFOCR Pathways 2023

Study: PMC4526101
Set type: genes read from a pathway figure of a published paper
Resource: https://pfocr.wikipathways.org/

Genes (9):
- APC (APC regulator of Wnt signaling pathway)
- BCR (BCR activator of RhoGEF and GTPase)
- C2 (complement C2)
- C6 (complement C6)
- CS (citrate synthase)
- IL10 (interleukin 10)
- MAL (mal, T cell differentiation protein (MAL blood group))
- SARNP (SAP domain containing ribonucleoprotein)
- TH (tyrosine hydroxylase)
